Disease: immunodeficiency 69
Species: Rattus norvegicus
Database: Rat Genome Database disease ontology annotations
Description: A T cell and NK cell immunodeficiency characterized by increased susceptibility to disseminated mycobacterial infection and failure of T and NK cells to produce gamma-interferon when stimulated in vitro that has material basis in homozygous or compound heterozygous mutation in the IFNG gene on chromosome 12q15.
Identifier: DOID:0112006
Synonyms: IFNG deficiency, autosomal recessive; IMD69; immunodeficiency 69, mycobacteriosis; immunodeficiency 69, mycobacteriosis, autosomal recessive
Parent terms: is a autosomal recessive disease; is a T cell and NK cell immunodeficiency; is a Nontuberculous Mycobacterium Infections
Evidence codes: ISO sequence orthology

Genes annotated directly (1):
- Ifng (interferon gamma): ISO from OMIM; ISO from ClinVar PMID:24033266
